Organism: Mus musculus
Source: miEAA, GO Annotations indirect mature

microRNAs (82):
- mmu-miR-3572-3p
- mmu-miR-511-5p
- mmu-miR-297c-3p
- mmu-miR-384-3p
- mmu-miR-124-3p
- mmu-miR-136-5p
- mmu-miR-19b-3p
- mmu-miR-323-3p
- mmu-miR-568
- mmu-miR-292a-5p
- mmu-miR-362-3p
- mmu-miR-466f-3p
- mmu-miR-488-3p
- mmu-miR-17-5p
- mmu-miR-200b-3p
- mmu-miR-298-5p
- mmu-miR-10b-5p
- mmu-let-7b-5p
- mmu-miR-466i-3p
- mmu-miR-743b-3p
- mmu-miR-345-3p
- mmu-miR-669c-3p
- mmu-miR-15a-5p
- mmu-miR-10a-5p
- mmu-miR-467f
- mmu-miR-297a-5p
- mmu-miR-411-5p
- mmu-miR-6902-3p
- mmu-miR-692
- mmu-miR-467g
- mmu-miR-467d-3p
- mmu-miR-709
- mmu-miR-301b-3p
- mmu-miR-743a-3p
- mmu-miR-122-5p
- mmu-miR-1947-5p
- mmu-miR-377-3p
- mmu-miR-471-3p
- mmu-miR-149-5p
- mmu-miR-467c-3p
- mmu-miR-200a-3p
- mmu-miR-7b-5p
- mmu-miR-541-5p
- mmu-miR-466n-3p
- mmu-miR-329-3p
- mmu-miR-199a-5p
- mmu-miR-9-5p
- mmu-miR-34b-5p
- mmu-miR-706
- mmu-miR-466d-3p
- mmu-miR-344f-3p
- mmu-miR-5114
- mmu-miR-466q
- mmu-miR-199a-3p
- mmu-miR-1251-5p
- mmu-miR-290a-5p
- mmu-miR-96-5p
- mmu-miR-212-5p
- mmu-miR-297b-3p
- mmu-miR-6908-3p
- mmu-miR-223-3p
- mmu-miR-674-5p
- mmu-miR-7013-3p
- mmu-miR-425-5p
- mmu-miR-532-5p
- mmu-miR-182-5p
- mmu-miR-339-5p
- mmu-miR-669f-3p
- mmu-miR-1933-3p
- mmu-miR-362-5p
- mmu-miR-7217-5p
- mmu-miR-26a-5p
- mmu-miR-467e-3p
- mmu-miR-3475-3p
- mmu-miR-5133
- mmu-miR-3473d
- mmu-miR-467b-3p
- mmu-miR-181a-5p
- mmu-miR-466a-3p
- mmu-miR-669m-3p
- mmu-miR-3079-5p
- mmu-miR-466e-3p

microRNA set: stereocilium (GO:0032420)
